Relations of Homo sapiens DPM2 in curated interaction databases, through Pathway Commons

DPM2 interacts with ABCC10 (BioGRID) [PMID 33961781]; ALG9 (BioGRID) [PMID 33961781]; ARGLU1 (BioGRID) [PMID 33961781]; CACTIN (BioGRID) [PMID 33961781]; CCPG1 (BioGRID) [PMID 33961781]; DIDO1 (BioGRID) [PMID 33961781]; DNAJB9 (BioGRID) [PMID 33961781]; DPM1 (IntAct/BioGRID/HPRD) [PMID 10835346]; DPM3 (IntAct/HPRD) [PMID 10835346, 10944123]; DPY19L4 (BioGRID) [PMID 33961781]; EEPD1 (BioGRID) [PMID 33961781]; FZD2 (BioGRID) [PMID 33961781]; FZD3 (BioGRID) [PMID 33961781]; GLRB (BioGRID) [PMID 33961781]; HELLS (BioGRID) [PMID 33961781]; HLA-DMB (HPRD) [PMID 11591653]; HNF4A (BIND) [PMID 14988562]; LMF2 (BioGRID) [PMID 33961781]; LRCH3 (BioGRID) [PMID 33961781]; MAX (BIND) [PMID 12808131]; MPRIP (BioGRID) [PMID 33961781]; MYC (BIND) [PMID 12808131]; MYH10 (BioGRID) [PMID 33961781]; MYH14 (BioGRID) [PMID 33961781]; MYH9 (BioGRID) [PMID 33961781].
DPM2 interacts with MYO5A (BioGRID) [PMID 33961781]; MYO5B (BioGRID) [PMID 33961781]; MYO5C (BioGRID) [PMID 33961781]; PHF3 (BioGRID) [PMID 33961781]; PIGA (IntAct/HPRD) [PMID 10944123, 16162815]; PIGC (IntAct/HPRD) [PMID 10944123]; PIGH (IntAct) [PMID 10944123]; PIGO (BioGRID) [PMID 33961781]; PIGP (IntAct/BioGRID) [PMID 10944123]; PIGQ (IntAct) [PMID 10944123]; POMT2 (BioGRID) [PMID 33961781]; PRPF38B (BioGRID) [PMID 33961781]; PRRC2A (BioGRID) [PMID 33961781]; RAI14 (BioGRID) [PMID 33961781]; RBMXL1 (BioGRID) [PMID 33961781]; SAFB2 (BioGRID) [PMID 33961781]; SFSWAP (BioGRID) [PMID 33961781]; SLC12A4 (BioGRID) [PMID 33961781]; SLC12A6 (BioGRID) [PMID 33961781]; SLC12A7 (BioGRID) [PMID 33961781]; SLC22A2 (BioGRID) [PMID 31318583]; SLTM (BioGRID) [PMID 33961781]; SVIL (BioGRID) [PMID 33961781]; TMEM214 (BioGRID) [PMID 33961781]; TUSC3 (BioGRID) [PMID 33961781].
DPM2 interacts with UGT3A2 (BioGRID) [PMID 33961781]; UGT8 (BioGRID) [PMID 33961781]; UTP11 (BioGRID) [PMID 33961781]; VKORC1 (BioGRID) [PMID 21103663]; WDR46 (BioGRID) [PMID 33961781]; WLS (IntAct) [PMID 28734904, 31286866]; ZC3H4 (BioGRID) [PMID 33961781]; ZNF512B (BioGRID) [PMID 33961781].
DPM2 is in a complex with DPM1 (IntAct/CORUM) [PMID 10835346, 14681455, 28616799]; DPM3 (IntAct/CORUM) [PMID 10835346, 14681455, 28616799]; PIGA (IntAct) [PMID 10944123, 14681455, 16162815, 32156170]; PIGC (IntAct) [PMID 10944123, 14681455, 16162815, 32156170]; PIGH (IntAct) [PMID 10944123, 14681455, 16162815, 32156170]; PIGP (IntAct) [PMID 10944123, 14681455, 16162815, 32156170]; PIGQ (IntAct) [PMID 10944123, 14681455, 16162815, 32156170]; PIGY (IntAct) [PMID 10944123, 14681455, 16162815, 32156170].